# decreased calcium import

Organism: Schizosaccharomyces pombe
Source: PomBase single-locus phenotype annotations

A cellular process phenotype observed in the vegetative growth phase of the life cycle in which the import of calcium ions into a cell occurs to a lower extent than normal.

Genes whose perturbation gives this phenotype (2):
- yam8 (plasma membrane stretch-activated calcium ion channel Yam8): yam8delta (deletion, Substance quantification) PMID:20018864
- cta3 (P-type calcium transport ATPase Cta3): cta3delta (deletion, Substance quantification) PMID:2145281

Identifier: FYPO:0001954
Synonyms: decreased calcium import during vegetative growth; decreased calcium import into cell; decreased calcium ion import; decreased calcium ion import across plasma membrane; decreased calcium uptake; decreased cellular calcium import
Parent terms: is a abnormal calcium import
